endometrial stromal sarcoma
Homo sapiens, Rat Genome Database disease ontology annotations

An endometrial stromal tumor that has material basis in connective tissue.

Identifier: DOID:4226
Synonyms: endometrial stromal sarcoma, high grade; endometrial stromal sarcomas; ESS; undifferentiated endometrial sarcoma
Parent terms: is a endometrial stromal tumor; is a Complex and Mixed Neoplasms
Evidence codes: IEP expression pattern

Genes annotated directly (1):
- KIT (KIT proto-oncogene, receptor tyrosine kinase): IEP PMID:17367465
